Compounds and their targets, DGIdb
Organism: Homo sapiens

CTOP: OPRM1 (inhibitor; GuideToPharmacology)
GSK1521498: OPRM1 (inhibitor; GuideToPharmacology); OPN4 (TTD)
NMRA-140: OPRM1 (inhibitor; GuideToPharmacology); OPRD1 (inhibitor; GuideToPharmacology); OPRK1 (inhibitor; GuideToPharmacology)
NALTRINDOLE: OPRM1 (inhibitor; GuideToPharmacology); OPRD1 (inhibitor; GuideToPharmacology); OPRK1 (inhibitor; GuideToPharmacology)
ZYKLOPHIN: OPRM1 (inhibitor; GuideToPharmacology); OPRD1 (inhibitor; GuideToPharmacology); OPRK1 (inhibitor; GuideToPharmacology)
NALORPHINE: OPRM1 (inhibitor; GuideToPharmacology); OPRK1 (agonist; GuideToPharmacology); OPRD1 (agonist; GuideToPharmacology)
DIPRENORPHINE: OPRM1 (inhibitor; GuideToPharmacology); OPRK1 (inhibitor; GuideToPharmacology); OPRD1 (agonist; GuideToPharmacology)
β-FNA: OPRM1 (inhibitor; GuideToPharmacology); OPRK1 (inhibitor; GuideToPharmacology); OPRD1 (inhibitor; GuideToPharmacology)
LEVALLORPHAN: OPRM1 (inhibitor; GuideToPharmacology, TEND, TdgClinicalTrial); CHRNA2 (TTD)
BMS-986124: OPRM1 (modulator; GuideToPharmacology)
BMS-986123: OPRM1 (modulator; GuideToPharmacology)
BMS-986122: OPRM1 (modulator; GuideToPharmacology)
BMS-986121: OPRM1 (modulator; GuideToPharmacology)
CM2489: ORAI1 (TdgClinicalTrial); SLC25A20 (TTD)
CRAC CHANNEL INHIBITOR 1 [PMID: 26256403]: ORAI1 (blocker; GuideToPharmacology)
CRAC CHANNEL INHIBITOR 5B [PMID: 26256403]: ORAI1 (blocker; GuideToPharmacology)
COMPOUND 36 [PMID: 34843241]: ORAI1 (blocker; GuideToPharmacology)
CM4620: ORAI1 (blocker; GuideToPharmacology); ORAI2 (blocker; GuideToPharmacology)
GSK-7975A: ORAI2 (blocker; GuideToPharmacology); ORAI1 (blocker; GuideToPharmacology)
GSK2330811: OSM (TTD)
GSK2890457: OVGP1 (TTD)
5-OXO-ETE: OXER1 (agonist; DTC, GuideToPharmacology); ALOX5 (DTC)
5-OXO-ODE: OXER1 (agonist; GuideToPharmacology)
5S-HPETE: OXER1 (agonist; GuideToPharmacology)
5-OXO-C20:3: OXER1 (agonist; GuideToPharmacology)
5-OXO-20-HETE: OXER1 (agonist; GuideToPharmacology)
5-OXO-15-HETE: OXER1 (agonist; GuideToPharmacology)
5S-HETE: OXER1 (agonist; GuideToPharmacology); TRPV1 (activator; GuideToPharmacology)
5-(6-CHLORO-2-HEXYL-1H-INDOL-1-YL)-5-OXO-VALERIC ACID: OXER1 (inhibitor; GuideToPharmacology)
S‐Y048: OXER1 (inhibitor; GuideToPharmacology)
5-OXO-12-HETE: OXER1 (inhibitor; GuideToPharmacology)
GUE1654: OXER1 (modulator; GuideToPharmacology)
ALPHA-KETOGLUTARIC ACID: OXGR1 (agonist; GuideToPharmacology)
COMPOUND 74 [PMID: 24793884]: OXSR1 (inhibitor; GuideToPharmacology); STK32B (inhibitor; GuideToPharmacology); CDC7 (inhibitor; GuideToPharmacology)
[111IN]DOTA-DLVT: OXTR (GuideToPharmacology)
FE-202767: OXTR (TTD)
Pyrrolidine derivative 10: OXTR (TTD)
Triazole derivative 5: OXTR (TTD)
Pyrrolidine derivative 12: OXTR (TTD)
Pyrrolidine derivative 9: OXTR (TTD)
